GOMF_ACTIVIN_RECEPTOR_ACTIVITY
Mus musculus, MSigDB 2026.2.Mm, GO molecular function

activin receptor activity

Exact source: GO:0017002

Members (9):
Acvr1, Acvr1b, Acvr1c, Acvr2a, Acvr2b, Acvrl1, Bmpr2, Tgfbr1, Tgfbr2
